# retinitis pigmentosa 30

Organism: Rattus norvegicus
Source: Alliance of Genome Resources disease annotations
Evidence codes: IEA electronic annotation

A retinitis pigmentosa that has material basis in mutation in the FSCN2 gene on chromosome 17q25.

Associated genes (1):
- Fscn2 (fascin actin-bundling protein 2, retinal): implicated via orthology, IEA based on FSCN2 (Hsa), Fscn2 (Mmu)

Identifier: DOID:0110406
Synonyms: FSCN2-related condition; RP30
Parent terms: is a retinitis pigmentosa
